Organism: Aspergillus nidulans FGSC A4
Source: Gene Ontology annotations
Aspect: molecular function
Evidence codes: IBA biological aspect of ancestor

Genes annotated directly (1):
- ANIA_10700: enables, IBA

GO term: 4-hydroxy-4-methyl-2-oxoglutarate aldolase activity
Catalysis of the reactions: 4-hydroxy-4-methyl-2-oxoglutarate = 2 pyruvate, and 2-hydroxy-4-oxobutane-1,2,4-tricarboxylate = oxaloacetate + pyruvate.
Identifier: GO:0047443
Parent terms: is a oxo-acid-lyase activity
